P-type calcium transporter activity involved in regulation of presynaptic cytosolic calcium ion concentration (GO:1905056)
Mus musculus, miEAA, GO Annotations indirect mature

microRNAs (6):
- mmu-miR-466d-5p
- mmu-miR-466i-5p
- mmu-miR-466k
- mmu-miR-466l-5p
- mmu-miR-883a-5p
- mmu-miR-9-5p
